Alzheimers disease
Homo sapiens, PTMsigDB

Category: disease-associated sites curated by PhosphoSitePlus

Proteins with sites that go up (34):
- APLP2 (amyloid beta precursor like protein 2): T736 up; PMID 14970211
- DNM1L (dynamin 1L): S44 up; S40 up; PMID 25192600
- DPYSL2 (dihydropyrimidinase like 2): S518 up; S522 up; T509 up; T555 up; PMID 10757975, 17683481, 29926835
- FCGR2B (Fc gamma receptor IIb): Y273 up; PMID 27834631
- FYN (FYN proto-oncogene, Src family tyrosine kinase): Y420 up; PMID 33466666
- JUN (Jun proto-oncogene, AP-1 transcription factor subunit): S63 up; PMID 28814543
- KLC1 (kinesin light chain 1): S460 up; PMID 31806024
- LGMN (legumain): S226 up; PMID 28826672
- MAP1B (microtubule associated protein 1B): S1396 up; S1400 up; S1779 up; PMID 21828286
- MAP2 (microtubule associated protein 2): S1702 up; S1706 up; PMID 21828286
- MAP2K1 (mitogen-activated protein kinase kinase 1): S222 up; S218 up; PMID 17064357
- MAP2K2 (mitogen-activated protein kinase kinase 2): S222 up; S226 up; PMID 17064357
- MARCKS (myristoylated alanine rich protein kinase C substrate): S46 up; T150 up; S147 up; S132 up; PMID 27557632
- MLKL (mixed lineage kinase domain like pseudokinase): S358 up; T357 up; PMID 28758999
- NEFH (neurofilament heavy chain): S948 up; S801 up; S744 up; S546 up; S716 up; S710 up; S580 up; S648 up; S620 up; S640 up; S702 up; PMID 21828286, 20624930
- NEFM (neurofilament medium chain): S33 up; S620 up; S736 up; S641 up; S646 up; S659 up; S667 up; S672 up; S685 up; S837 up; S615 up; S680 up; S783 up; S788 up; PMID 21828286, 20624930
- PIN1 (peptidylprolyl cis/trans isomerase, NIMA-interacting 1): S16 up; PMID 22926167
- PPP1R1B (protein phosphatase 1 regulatory inhibitor subunit 1B): T75 up; PMID 26178297
- PPP2CA (protein phosphatase 2 catalytic subunit alpha): Y307 up; PMID 18208556, 22299660
- PSEN1 (presenilin 1): S310 up; PMID 28132667
- RAF1 (Raf-1 proto-oncogene, serine/threonine kinase): S259 up; S338 up; Y340 up; Y341 up; PMID 17064357
- RPS6KB1 (ribosomal protein S6 kinase B1): S447 up; T444 up; PMID 16364302
- SEPTIN5 (septin 5): S327 up; PMID 34954322
- SET (SET nuclear proto-oncogene): S9 up; PMID 23374587
- SGK1 (serum/glucocorticoid regulated kinase 1): S422 up; T256 up; PMID 33890983
- SNCA (synuclein alpha): S129 up; PMID 19889641
- SQSTM1 (sequestosome 1): S349 up; PMID 24886973
- SRPK2 (SRSF protein kinase 2): T492 up; PMID 28826672
- STMN1 (stathmin 1): S25 up; S38 up; PMID 16925597
- TARDBP (TAR DNA binding protein): S410 up; S409 up; PMID 25134727, 26091809, 32349792
- TBK1 (TANK binding kinase 1): S172 up; PMID 33965374
- TRAPPC6A (trafficking protein particle complex subunit 6A): S35 up; PMID 25650666
- VRK3 (VRK serine/threonine kinase 3): S108 up; PMID 27346674
- XRCC6 (X-ray repair cross complementing 6): S77 up; S78 up; T401 up; T90 up; S520 up; PMID 34635772

Proteins with sites that go down (8):
- CASP6 (caspase 6): S257 down; PMID 22433863
- EFHD2 (EF-hand domain family member D2): S74 down; PMID 24917152
- GSK3B (glycogen synthase kinase 3 beta): S9 down; PMID 15033922, 22278060
- MAP3K5 (mitogen-activated protein kinase kinase kinase 5): S966 down; PMID 24985705
- PRDX1 (peroxiredoxin 1): K197-ac down
- TUBA1A (tubulin alpha 1a): K40-ac down
- WWOX (WW domain containing oxidoreductase): Y33 down; PMID 15126504
- YWHAQ (tyrosine 3-monooxygenase/tryptophan 5-monooxygenase activation protein theta): S232 down; PMID 28695147

Proteins with sites that go both ways (3):
- APP (amyloid beta precursor protein): T729 up; S679 down; PMID 17634293, 25556395, 21527912, 25023775, 30210271; Y682 up; T668 up; PMID 33466666, 14970211, 16705182
- BACE1 (beta-secretase 1): S498 down; T252 up; PMID 28946017, 26317805
- MAPT (microtubule associated protein tau): K280-ac up; K274-ac up; S199 up; S202 up; S214 up; S262 up; T181 up; T205 up; T212 up; T153 up; T175 up; T217 up; T231 up; S235 up; S396 up; S404 up; S422 down; S413 down; S356 up; S400 up; T403 up; S409 up; S324 up; S198 up; S320 up; T111 up; S185 up; S195 up; S184 up; S237 up; S416 up; S412 up; T414 up; Y197 up; K254-ub up; K311-ub up; K353-ub up; T149 up; S191 up; S208 up; S210 up; S238 up; S285 up; S289 up; S305 up; Y394 up; K174-ac up; PMID 12766916, 19451179, 19659459, 9832145, 18725412, 15126504 and 47 more; S214 up; PMID 16645045, 9832145, 19821112, 18725412, 24073234, 33890983 and 1 more
